Organism: Homo sapiens
Source: Probes & Drugs

Targets (30):
- THRB (thyroid hormone receptor beta): biochemical pActivity 4.5
- PTPN7 (protein tyrosine phosphatase non-receptor type 7): biochemical pActivity 4.64
- AMPC: biochemical pActivity 4.8
- CASP7 (caspase 7): biochemical pActivity 4.5
- TP53 (tumor protein p53): biochemical pActivity 4.9
- DNAB: biochemical pActivity 6.11
- MAPT (microtubule associated protein tau): biochemical pActivity 4.93
- POLB (DNA polymerase beta): biochemical pActivity 5.5
- HSP90AA1 (heat shock protein 90 alpha family class A member 1): biochemical pActivity 5.62
- KDM4E (lysine demethylase 4E): biochemical pActivity 4.85
- RECQL (RecQ like helicase): biochemical pActivity 4.65
- RORC (RAR related orphan receptor C): biochemical pActivity 5.05
- KMT2A (lysine methyltransferase 2A): biochemical pActivity 5.55
- RAD51 (RAD51 recombinase): biochemical pActivity 6.96
- DUSP6 (dual specificity phosphatase 6): biochemical pActivity 5.98
- HSP90AB1 (heat shock protein 90 alpha family class B member 1): biochemical pActivity 5.62
- SMN1 (survival of motor neuron 1, telomeric): biochemical pActivity 4.95
- HPGD (15-hydroxyprostaglandin dehydrogenase): biochemical pActivity 5.45
- RAB9A (RAB9A, member RAS oncogene family): biochemical pActivity 5.5
- MEN1 (menin 1): biochemical pActivity 5.55
- GALK1 (galactokinase 1): biochemical pActivity 5.67
- L3MBTL1 (L3MBTL histone methyl-lysine binding protein 1): biochemical pActivity 4.5
- ATG4B (autophagy related 4B cysteine peptidase): biochemical pActivity 5.79
- PLA2G1B (phospholipase A2 group IB): biochemical pActivity 4.93
- APAF1 (apoptotic peptidase activating factor 1): biochemical pActivity 6.74
- CASP1 (caspase 1): biochemical pActivity 4.5
- ALDH1A1 (aldehyde dehydrogenase 1 family member A1): biochemical pActivity 4.85
- DYRK1A (dual specificity tyrosine phosphorylation regulated kinase 1A): biochemical pActivity 6.54
- BLM (BLM RecQ like helicase): biochemical pActivity 5.55
- FBXO3 (F-box protein 3): biochemical pActivity 6.65

Compound: SID 3712249
